Organism: Mus musculus
Source: miEAA, GO Annotations indirect mature

microRNAs (8):
mmu-miR-101a-3p, mmu-miR-142a-3p, mmu-miR-212-3p, mmu-miR-216a-5p, mmu-miR-216b-5p, mmu-miR-290a-5p, mmu-miR-292a-5p, mmu-miR-3471

microRNA set: C-X-C chemokine binding (GO:0019958)
